Gene group: MicroRNA MIR371 family
Species: Homo sapiens
Database: HGNC gene groups
Description: References: PMID:25268927.
Identifier: HGNC group 1779
Parent terms: subgroup of MicroRNAs (MIR)

Members (4):
MIR371A, MIR371B, MIR372, MIR373
